# HMGXB4 (HMG-box containing 4)

Organism: Homo sapiens
Source: TransmiR v3, ChIP-seq

Level 1: binding at a predicted promoter (104):
- hsa-mir-4706
- hsa-mir-3664
- hsa-mir-6740
- hsa-mir-9-3
- hsa-let-7i
- hsa-mir-5703
- hsa-mir-5188
- hsa-mir-4530
- hsa-mir-3124
- hsa-mir-6835
- hsa-mir-4757
- hsa-mir-548n
- hsa-mir-425
- hsa-mir-938
- hsa-mir-1234
- hsa-mir-6870
- hsa-mir-4642
- hsa-mir-5047
- hsa-mir-2467
- hsa-mir-192
- hsa-mir-3609
- hsa-mir-3184
- hsa-mir-197
- hsa-mir-191
- hsa-mir-1915
- hsa-mir-3122
- hsa-mir-6818
- hsa-mir-3135a
- hsa-mir-92b
- hsa-mir-200c
- hsa-mir-5692c-2
- hsa-mir-128-1
- hsa-mir-6889
- hsa-mir-4515
- hsa-mir-6859-2
- hsa-mir-141
- hsa-mir-6779
- hsa-mir-6083
- hsa-mir-3675
- hsa-mir-1288
- hsa-mir-548ac
- hsa-mir-604
- hsa-mir-3921
- hsa-mir-548b
- hsa-mir-632
- hsa-mir-1237
- hsa-mir-3678
- hsa-mir-618
- hsa-mir-1343
- hsa-mir-7-3
- hsa-mir-617
- hsa-mir-4731
- hsa-mir-548u
- hsa-mir-6724-1
- hsa-mir-6073
- hsa-mir-4678
- hsa-mir-4667
- hsa-mir-12122
- hsa-mir-6806
- hsa-mir-4793
- hsa-mir-4441
- hsa-mir-152
- hsa-mir-8075
- hsa-mir-6505
- hsa-mir-4746
- hsa-mir-5708
- hsa-mir-4521
- hsa-mir-6724-3
- hsa-mir-10401
- hsa-mir-4440
- hsa-mir-4638
- hsa-mir-564
- hsa-mir-6798
- hsa-mir-3128
- hsa-mir-5194
- hsa-mir-497
- hsa-mir-4687
- hsa-mir-612
- hsa-mir-6784
- hsa-mir-12136
- hsa-mir-4640
- hsa-mir-1199
- hsa-mir-1301
- hsa-mir-4256
- hsa-mir-760
- hsa-mir-3064
- hsa-mir-195
- hsa-mir-1302-10
- hsa-mir-371b
- hsa-mir-1302-3
- hsa-mir-34a
- hsa-mir-196a-1
- hsa-mir-26b
- hsa-mir-3648-1
- hsa-mir-10392
- hsa-mir-194-2
- hsa-mir-3137
- hsa-mir-5002
- hsa-mir-5787
- hsa-mir-3155a
- hsa-mir-1538
- hsa-mir-1302-2
- hsa-mir-5088
- hsa-mir-6080

Level 2: binding at a promoter supported by high-throughput data (123):
- hsa-mir-6859-3
- hsa-mir-147b
- hsa-mir-1292
- hsa-mir-3179-1
- hsa-mir-630
- hsa-mir-6125
- hsa-mir-6789
- hsa-mir-4512
- hsa-mir-30e
- hsa-mir-4727
- hsa-mir-1273d
- hsa-mir-3115
- hsa-mir-4424
- hsa-mir-3680-1
- hsa-mir-1236
- hsa-mir-3189
- hsa-mir-3684
- hsa-mir-423
- hsa-mir-6879
- hsa-mir-8086
- hsa-mir-558
- hsa-mir-628
- hsa-mir-5094
- hsa-mir-578
- hsa-mir-6084
- hsa-mir-3130-2
- hsa-mir-939
- hsa-mir-4786
- hsa-mir-5091
- hsa-mir-1322
- hsa-mir-5582
- hsa-mir-3121
- hsa-mir-6512
- hsa-mir-1302-4
- hsa-mir-6809
- hsa-mir-4771-2
- hsa-mir-103a-2
- hsa-mir-1227
- hsa-mir-762
- hsa-mir-4722
- hsa-mir-3150a
- hsa-mir-6750
- hsa-mir-877
- hsa-mir-6874
- hsa-mir-30c-1
- hsa-mir-1180
- hsa-mir-4448
- hsa-mir-4804
- hsa-mir-6739
- hsa-mir-576
- hsa-mir-6869
- hsa-mir-6848
- hsa-mir-4655
- hsa-mir-5000
- hsa-mir-5697
- hsa-mir-4315-1
- hsa-mir-1908
- hsa-mir-4504
- hsa-mir-4651
- hsa-mir-6878
- hsa-mir-6862-2
- hsa-mir-4707
- hsa-mir-4485
- hsa-mir-6859-1
- hsa-mir-6749
- hsa-mir-6824
- hsa-mir-5006
- hsa-mir-8077
- hsa-mir-6862-1
- hsa-mir-4639
- hsa-mir-5001
- hsa-mir-4720
- hsa-mir-7111
- hsa-mir-1226
- hsa-mir-3177
- hsa-mir-586
- hsa-mir-6516
- hsa-mir-562
- hsa-mir-6849
- hsa-mir-3179-4
- hsa-mir-5089
- hsa-mir-1914
- hsa-mir-4782
- hsa-mir-647
- hsa-mir-943
- hsa-mir-4263
- hsa-mir-1278
- hsa-mir-1825
- hsa-mir-6865
- hsa-mir-3662
- hsa-mir-621
- hsa-mir-4721
- hsa-mir-6748
- hsa-mir-1296
- hsa-mir-625
- hsa-mir-6513
- hsa-mir-4503
- hsa-mir-933
- hsa-mir-6781
- hsa-mir-6766
- hsa-mir-6838
- hsa-mir-580
- hsa-mir-320a
- hsa-mir-6817
- hsa-mir-591
- hsa-mir-4738
- hsa-mir-3146
- hsa-mir-6864
- hsa-mir-4295
- hsa-mir-4784
- hsa-mir-6866
- hsa-mir-455
- hsa-mir-499a
- hsa-mir-5009
- hsa-mir-648
- hsa-mir-6892
- hsa-mir-3614
- hsa-mir-4438
- hsa-mir-2277
- hsa-mir-3651
- hsa-mir-548o-2
- hsa-mir-1273c
- hsa-mir-6070
